Ichthyosis lamellar 3
Homo sapiens, Enrichr library Rare Diseases GeneRIF ARCHS4 Predictions

Set type: genes associated with a disease
Resource: https://www.ncbi.nlm.nih.gov/gene/about-generif

Genes (200):
TGM1 TMEM40 CERS3 LGALS7B DCD AQP3 BPIFC KRT79 COL17A1 KLK5 JUP IVL GJB5 TMEM79 PKP3 GJB6 LCE2C IL20RB KRT10 IL37 EPS8L1 GSDMA KRT2 CRYBG1 TMEM86A
IL36G ZNF185 KRT16P3 ABCA12 FOXN1 SPRR2D PGLYRP3 SLURP1 DSG3 EPHX3 SDC1 CYP4F22 KRT6B FCHSD1 PKP1 ALOXE3 HAL DEFB4B RDH12 SPRR2E KRT6A LY6D SLC10A6 LCE6A GJB3
MAB21L4 LORICRIN LCE5A TNS4 RNASE7 LGALS7 KRT6C LIPM KLK7 GSDMC LCE2A S100A7 RNF39 KRTDAP LCE1C SULT2B1 A2ML1 LCE2D TGM3 SPRR1A NECTIN4 THEM5 DSC3 EVPL DUOXA1
PGLYRP4 CASP14 SACK1B SERPINB4 PLA2G2F SPRR2A MTRNR2L2 CALML5 EHF LIPN KLK13 NLRP10 GLTP KRT14 ADGRF4 SPRR1B KRT77 SPRR2B SPINK5 ZNF750 NIPAL4 WFDC12 DSC2 LYPD3 SCEL
CDSN PLA2G4E ZC3H12A SACK1C DSG1 RP1-20N18.10 LCE1F GRHL1 LCE1E KRT78 XKRX KLK8 AWAT2 CALML3 PSORS1C2 CST6 CNFN RHCG LCE3E PERP CWH43 S100A7A GJB4 TMPRSS11D IRF6
PNLIPRP3 AHNAK2 FLG2 PPP1R13L RAB25 PLA2G4D PI3 SERPINB13 SERPINB5 ELOVL7 ANXA8L1 HR CTC-518B2.8 SERPINB12 KRT17 LCE3D PPL NCCRP1 KCNK7 TGM5 SBSN FAM25A GRHL3 S100A14 IFFO2
SERPINA12 TMPRSS13 AADACL2 LY6G6C DMKN VSIG10L TP63 CLCA2 SACK1G SFN ACP7 BNIPL NECTIN1 CLDN1 SDR9C7 DSC1 TRIM29 GJB2 SPRR2G PSAPL1 DSP SPRR2F WFDC5 KRT1 ALDH3B2
CARD18 DEFB4A CAPNS2 KPRP ITPKC LCE2B PPARD FLG IL36RN POF1B PLA2G4F KRT16 LCE1B KPLCE NDRG1 ASPRV1 KLK10 LYPD5 CSTA LCE1A CRCT1 ALOX12B CRYBG2 LAD1 SERPINB7
